Organism: Rattus norvegicus
Source: MSigDB C2, Enrichment Map gene sets
Note: members projected from human orthologs

Genes (50):
Abi1, Cdh1, Jun, Map3k1, Wasf2, Mapk9, Mapk14, Ncf1, Stat5a, Cyba, Map2k4, Actr3, Mapk8, Map2k6, Baiap2, Pak1, Arpc4, Bcar1, Actr2, Ctnnb1, Arpc2, Rac1, Iqgap3, Pak2, Ncf2,
Abi2, Noxo1, Arpc1b, Wasf1, Arpc5, Racgap1, Nckap1, Map2k7, Pip5k1b, Noxa1, Map2k3, Plcb2, Iqgap1, Limk1, Ctnna1, Map3k11, Arhgdia, Arpc3, Crk, Atf2, Pip5k1c, Stat3, Cybb, Arhgap5, Cfl1

Pathway: PID_RAC1_PATHWAY
